LONP1
Homo sapiens, Enrichr library BioPlex 2017

Set type: proteins that physically interact with the named protein or belong to its complex
Resource: http://bioplex.hms.harvard.edu/

Genes (14):
- STPG3 (sperm-tail PG-rich repeat containing 3)
- SPMIP6 (sperm microtubule inner protein 6)
- NDUFS7 (NADH:ubiquinone oxidoreductase core subunit S7)
- GCAT (glycine C-acetyltransferase)
- DCAF12L2 (DDB1 and CUL4 associated factor 12 like 2)
- KLHDC8A (kelch domain containing 8A)
- FOXRED1 (FAD dependent oxidoreductase domain containing 1)
- MRPL4 (mitochondrial ribosomal protein L4)
- NEU4 (neuraminidase 4)
- MRPS24 (mitochondrial ribosomal protein S24)
- RASL10B (RAS like family 10 member B)
- UPF3A (UPF3A regulator of nonsense mediated mRNA decay)
- SAXO5 (stabilizer of axonemal microtubules 5)
- DCAF4 (DDB1 and CUL4 associated factor 4)
